GO term: protein heterotetramerization
Species: Canis lupus familiaris
Database: Gene Ontology annotations
Description: The formation of a protein heterotetramer, a macromolecular structure consisting of four noncovalently associated subunits, of which not all are identical.
Identifier: GO:0051290
Synonyms: protein heterotetramer assembly; protein heterotetramer biosynthesis; protein heterotetramer biosynthetic process; protein heterotetramer formation
Parent terms: is a protein tetramerization; is a protein heterooligomerization
Aspect: biological process
Evidence codes: IEA electronic annotation; ISS sequence or structural similarity

Genes annotated directly (5):
- GRIN2B (glutamate ionotropic receptor NMDA type subunit 2B): involved in, ISS
- GRIN1 (glutamate ionotropic receptor NMDA type subunit 1): involved in, ISS
- KRT10 (keratin 10): involved in, IEA; ISS
- HSD17B8 (hydroxysteroid 17-beta dehydrogenase 8): involved in, ISS; IEA
- KRT1 (keratin 1): involved in, ISS

Genes annotated directly: involved in, IEA (4):
- CPSF7 (cleavage and polyadenylation specific factor 7)
- GRIA3 (glutamate ionotropic receptor AMPA type subunit 3)
- PKD2 (polycystin 2, transient receptor potential cation channel)
- RRM1 (ribonucleotide reductase catalytic subunit M1)
